# epilepsy, early-onset, 3, with or without developmental delay

Organism: Homo sapiens
Source: GenCC gene-disease validity submissions

Genes (1):
- ATP6V0C (ATPase H+ transporting V0 subunit c): strong (autosomal dominant, G2P) PMID:24623842 PMID:28135719; strong (autosomal dominant, PanelApp Australia) PMID:33090716 PMID:33190975

Identifier: MONDO:0958196
